Organism: Homo sapiens
Source: Human Reference Atlas ASCT+B tables
Organ: uterus
References: https://doi.org/10.1101/2021.01.02.425073

Gene markers (4):
- CCL5 (C-C motif chemokine ligand 5)
- CD69 (CD69 molecule)
- CXCR4 (C-X-C motif chemokine receptor 4)
- MS4A1 (membrane spanning 4-domains A1)

Cell type: B cell, uterus
Located in: statum functionalis
